Organism: Mus musculus
Source: miEAA, miRTarBase mature

microRNAs (3):
mmu-miR-19b-3p mmu-miR-301b-3p mmu-miR-425-5p

microRNA set: Zfp41
